# structural constituent of eye lens

Organism: Bos taurus
Source: Gene Ontology annotations
Aspect: molecular function
Evidence codes: IBA biological aspect of ancestor; IEA electronic annotation

The action of a molecule that contributes to the structural integrity of the lens of an eye.

Genes annotated directly (2):
- BFSP1 (beaded filament structural protein 1): enables, IEA; IBA
- CRYGS (crystallin gamma S): enables, IEA; IBA

Genes annotated directly: enables, IEA (8):
BFSP2, CPOX, CRYAA, CRYAB, HSPB6, LIM2, MIP, VIM

Genes annotated directly: enables, IBA (12):
CRYBA1, CRYBA2, CRYBA4, CRYBB1, CRYBB2, CRYBB3, CRYBG3, CRYGA, CRYGB, CRYGC, CRYGD, LOC538688

Identifier: GO:0005212
Parent terms: is a structural molecule activity
